cellular response to prolactin (GO:1990646)
Rattus norvegicus, miEAA, GO Annotations indirect mature

microRNAs (3):
rno-let-7a-5p, rno-miR-18a-5p, rno-miR-98-5p
